abnormal liver weight
Mus musculus (genes given as human orthologs), Harmonizome dataset MPO Gene-Phenotype Associations

anomaly in the average weight of the bile-secreting exocrine gland (Mammalian Phenotype Ontology, MP_0004847)

Link: http://www.informatics.jax.org/searches/Phat.cgi?id=MP:0004847
Set type: phenotype
Association: gene-phenotype associations from phenotyping studies of knockout mice
Measurement: association by various assays depending on phenotype

Genes (149):
LIPA JUND KCNQ1OT1 PPARGC1B EIF3M KISS1R SOD2 KLF3 HNF1A RDH16 KIFAP3 DEDD LGR4 MC4R SLC5A10 ACOX1 TP53 AIP PRL SPI1 CXCL14 STARD10 SLC16A1 FGF21 IL1R1
ATR HIF1AN BCKDK STX2 DUSP1 GRB14 NDFIP1 NR1H3 PTN GHR NPC1 ALMS1 PPARG MGAT3 SIK3 LTA TKT SRA1 OSMR DECR1 CUL3 WHRN CLCA2 FECH SERTAD2
SC5D CES1 FABP6 OTC SERPINA12 KMT2B BMP5 SELENBP1 LGMN GBA1 CCNG1 MLXIPL SNORD50A ABCG5 NOS3 GAB1 IGF2 ASIP MDK ARF6 FFAR4 GSTZ1 G6PC1 MET GPR12
EFEMP1 DRD2 MAT1A NR1H4 LEPR PKD2 GPI FADS2 PNLIP AHR BAG3 CYP11B2 OCA2 STEAP4 GNMT BHMT AGPAT2 MBD5 TNF EIF6 SLC13A1 CYP1A1 SENP1 FABP2 NFE2L2
OPA3 ABCC2 DYRK1A LDHA ANGPTL3 IGFBP3 GPER1 POMC DNAJC15 WWOX MAPK8IP1 EIF2AK4 NPY6RP PAPPA2 SNORD50B NCOA3 PKHD1 AGT FGL1 KISS1 PREP CYBRD1 NCOA6 FABP5 CRBN
BSCL2 RCAN2 CHST14 STARD4 GTF2IRD1 TXNIP G0S2 IGFBP2 XYLT2 MAPK6 KL XIRP2 PLA2G1B NEGR1 MDM2 LEP MARVELD2 THRA MSTN CAV1 IFITM1 PSAP LDLR KLF6
